Organism: Homo sapiens
Source: Gene Ontology annotations
Aspect: cellular component
Evidence codes: IBA biological aspect of ancestor; IDA direct assay

Genes annotated directly (1):
- C2CD2L (C2CD2 like): colocalizes with, IDA PMID:28209843; IBA

GO term: cytoplasmic side of apical plasma membrane
The leaflet of the apical region of the plasma membrane that faces the cytoplasm, including any protein embedded in, attached to, or peripherally associated with it.
Identifier: GO:0098592
Parent terms: is a cytoplasmic side of plasma membrane; part of apical plasma membrane
